GO term: O-acetyl-ADP-ribose deacetylase activity
Species: Drosophila melanogaster
Database: Gene Ontology annotations
Description: Catalysis of the reaction O-acetyl-ADP-ribose + H2O = ADP-ribose + acetate. Removes the acetyl group from either the 2'' or 3'' position of O-acetyl-ADP-ribose.
Identifier: GO:0061463
Parent terms: is a deacetylase activity; is a carboxylic ester hydrolase activity
Aspect: molecular function
Evidence codes: IDA direct assay; ISS sequence or structural similarity

Genes annotated directly (3):
- Targ3 (Terminal ADP-ribose protein glycohydrolase 3): enables, IDA PMID:41914495
- Targ2 (Terminal ADP-ribose protein glycohydrolase 2): enables, ISS
- Targ1 (Terminal ADP-ribose protein glycohydrolase 1): enables, IDA PMID:41914495
